Phenotype: decreased lung tumor incidence
Species: Mus musculus
Database: Mouse Genome Informatics, Mammalian Phenotype annotations of single-gene genotypes
Description: less than the expected number of neoplams in the lung, usually in the form of a distinct mass, in a specific population in a given time period
Identifier: MP:0010267
Synonyms: decreased lung tumour incidence; decreased susceptibility to lung neoplasm; increased resistance to lung neoplasm
Parent terms: is a abnormal lung morphology; is a decreased respiratory system tumor incidence

Genes whose perturbation gives this phenotype (6):
- Cimap2 (ciliary microtubule associated protein 2): Cimap2<Retro>/Cimap2<Retro> PMID:25883318
- Ggta1 (glycoprotein galactosyltransferase alpha 1, 3): Ggta1<tm1Jbl>/Ggta1<tm1Jbl> PMID:15161001
- Kras (Kras proto-oncogene, GTPase): Kras<b>/Kras<b> PMID:2891865
- Met (met proto-oncogene, receptor tyrosine kinase): Met<Par4>/Met<+> PMID:9331067
- Mtdh (metadherin): Mtdh<tm1.2Dsar>/Mtdh<tm1.2Dsar> PMID:25193383
- Tlr2 (toll-like receptor 2): Tlr2<tm1Aki>/Tlr2<tm1Aki> PMID:19122641
